Organism: Homo sapiens
Source: Harmonizome dataset Sanger Dependency Map Cancer Cell Line Proteomics
Set type: cell line
Association: gene-cell line associations by differential expression of genes across cell lines
Measurement: protein expression by mass spectrometry

Higher abundance (99):
HMGN3, CD55, DNAJB11, SUPT20HL1, PLCB3, NUDT14, MRPL54, TXN, SDF2L1, MRPL55, MKLN1, MRPL48, TM9SF1, LOC102724978, CD300E, IDH3G, SLC27A1, GYS1, OGDH, MLLT11, RDH13, SLC30A1, CISD1, IDH3A, YME1L1,
TSC22D1, CSRP1, PPDPF, LOC105374084, TESC, PPIB, TRBV7-6, CYB5B, PHIP, FKBP2, STX17, IMMP2L, RPF1, MYOZ2, HSPA5, CD46, KGD4, CAPN7, MRRF, CEACAM6, NENF, FAM193B, LOC105377329, DHX57, NDUFB10,
IL18, CCDC9, SLC16A3, TIMM10, PPA2, PRDX4, AGTRAP, TFRC, NDUFA8, CNPY2, ACO1, SLC39A14, FN3K, MRPL40, CMC2, SIL1, ALDH3B1, ITGA1, TIMM9, PTGFRN, SPINK6, IFT140, MREG, COX19, ERC2,
LOC105377427, OR52N2, CPS1, RAB31, CANX, PLEKHF2, BSG, RANBP6, TRAPPC6A, PDXK, KRT17, MANF, IGSF3, UQCRH, ASS1, PDIA3, PRDX5, IFITM3, ERCC6, FDX1, SLC38A2, CYCS, EML2, TXNDC12

Lower abundance (98):
ATP1A2 CDK7 VAC14 HLA-B WDR26 ERVK-5 CEBPZOS ZCCHC9 IGLL1 RPS19BP1 LDHB EXOSC9 MGST3 INPP5D DDX60 GGA1 CLDN3 PSMC3IP EXOSC5 DPP4 MTG2 KLHL40 KDM5B USP3 TACSTD2
NAA30 TMEM65 ARSB TRIM27 CRLF3 EXOSC4 EXOSC6 ZNF768 GMPPA FABP3 NDE1 UBE4B USP48 ARB2A DNAH9 TACC3 SMARCC1 PALM2AKAP2 LRRC1 RAD51C MAP7D3 URB1 ZMYND8 UTP4 SMARCB1
NGLY1 POLR2K FOCAD TBC1D4 ARVCF ATP6V0D2 TTK VRK3 SNX30 GCLC SLC25A40 ITGA11 MED26 RP9 IFIH1 EXOSC7 EREG KRR1 KHDRBS3 C12orf43 NOL11 INO80B ARID1A PAK1 WDR46
MPHOSPH6 BCL7B SPAG5 CHD7 GRB10 FNTB TBC1D13 MYO6 PRTFDC1 NHS MTX3 STAU1 TARBP1 EXOSC8 EXOSC10 TAF12 BRD1 MTMR14 PPP1R21 EXOSC2 TSC22D2 GCC1 ACTR6

Set: SISO
cell line derived from Cervical Carcinoma Tumour (Cell Model Passports, SIDM00394)
Link: https://cellmodelpassports.sanger.ac.uk/passports/SIDM00394
